# renal interstitial fibroblast development

Organism: Macaca mulatta
Source: Gene Ontology annotations
Aspect: biological process
Evidence codes: IEA electronic annotation

The process whose specific outcome is the progression of a renal interstitial fibroblast over time, from its formation to the mature structure.

Genes annotated directly (1):
- HES1 (hes family bHLH transcription factor 1): involved in, IEA

Further genes annotated to more specific terms (1):
- OSR1 (odd-skipped related transcription factor 1)

Identifier: GO:0072141
Synonyms: kidney interstitial cell development
Parent terms: is a cell development; part of kidney interstitial fibroblast differentiation
Child terms with annotated genes: metanephric interstitial fibroblast development (1)
